microRNA set: uridine kinase activity (GO:0004849)
Species: Mus musculus
Database: miEAA, GO Annotations indirect mature

microRNAs (1):
mmu-miR-297a-5p
